spinal cord motor neuron migration
Mus musculus, Gene Ontology annotations

The orderly movement of a spinal cord motor neuron from one site to another. A spinal cord motor neuron is a motor neuron that passes from the spinal cord toward or to a muscle and conducts an impulse that causes movement.

Identifier: GO:0097476
Parent terms: is a motor neuron migration
Child terms with annotated genes: lateral motor column neuron migration (3)
Aspect: biological process
Evidence codes: IMP mutant phenotype

Genes annotated directly (1):
- Olig3 (oligodendrocyte transcription factor 3): acts upstream of or within, IMP PMID:15769945

Further genes annotated to more specific terms (3):
Dab1, Lhx1, Reln
